Organism: Saccharomyces cerevisiae
Source: YeastEnrichr library PPI Hubs BioGRID 2018
Set type: interaction partners of the named gene

Genes (62):
- CRM1 (exportin CRM1)
- SSB1 (Hsp70 family ATPase SSB1)
- TMA108 (Tma108p)
- GIS2 (mRNA-binding translational activator GIS2)
- SSB2 (Hsp70 family ATPase SSB2)
- RPN5 (proteasome regulatory particle lid subunit RPN5)
- URN1 (Urn1p)
- RPF2 (rRNA-binding ribosome biosynthesis protein RPF2)
- SSC1 (Hsp70 family ATPase SSC1)
- SPT16 (chromatin-remodeling protein SPT16)
- IGO1 (phosphatase regulator)
- SLF1 (Slf1p)
- PRP19 (E3 ubiquitin-protein ligase PRP19)
- ECM29 (Ecm29p)
- KAP123 (karyopherin KAP123)
- SNR84 (ncRNA)
- ULP2 (SUMO protease ULP2)
- SNR4 (ncRNA)
- MAK21 (RNA-binding ribosome biosynthesis protein MAK21)
- UBP3 (mRNA-binding ubiquitin-specific protease UBP3)
- RPN11 (proteasome regulatory particle lid subunit RPN11)
- ENP1 (snoRNA-binding rRNA-processing protein ENP1)
- FAP7 (nucleoside-triphosphatase)
- SAM50 (SAM complex subunit SAM50)
- NOC4 (ribosome biosynthesis protein NOC4)
- HSP82 (Hsp90 family chaperone HSP82)
- HCR1 (translation initiation factor eIF3 core subunit j)
- RPL16A (60S ribosomal protein uL13 RPL16A)
- KGD1 (alpha-ketoglutarate dehydrogenase KGD1)
- SEC31 (Sec31p)
- BFR1 (Bfr1p)
- RPN1 (proteasome regulatory particle base subunit RPN1)
- TMA46 (translation machinery-associated protein TMA46)
- SNR17A (ncRNA)
- GAR1 (H/ACA snoRNP pseudouridylase subunit GAR1)
- SMT3 (SUMO family protein SMT3)
- AIM4 (Aim4p)
- DSN1 (MIND complex subunit DSN1)
- SNR17B (ncRNA)
- COX20 (Cox20p)
- SNL1 (Snl1p)
- RIO2 (protein kinase RIO2)
- RIX7 (putative AAA family ATPase RIX7)
- SNR10 (ncRNA)
- DHH1 (DExD/H-box ATP-dependent RNA helicase DHH1)
- PUF3 (mRNA-binding protein PUF3)
- ESC1 (Esc1p)
- SNR30 (ncRNA)
- SSA1 (Hsp70 family ATPase SSA1)
- PUF2 (Puf2p)
- RLP7 (Rlp7p)
- HOG1 (mitogen-activated protein kinase HOG1)
- BRE5 (Bre5p)
- PWP2 (snoRNA-binding rRNA-processing protein PWP2)
- CPR6 (peptidylprolyl isomerase CPR6)
- SRO9 (Sro9p)
- SNR35 (ncRNA)
- SFP1 (zinc-coordinating transcription factor SFP1)
- RPT5 (proteasome regulatory particle base subunit RPT5)
- SCP160 (Scp160p)
- RPN10 (proteasome regulatory particle base subunit RPN10)
- NOB1 (rRNA-binding endoribonuclease)

Set: RPS18A
